# cryoglobulinemic vasculitis

Organism: Homo sapiens
Source: Rat Genome Database disease ontology annotations
Evidence codes: IEP expression pattern

A complication of cryoglobulinemia that includes a large spectrum of symptoms, ranging in severity from mild sporadic purpura to damage and inflammation of the blood vessels throughout the body (vasculitis).

Genes annotated directly (2):
- TSLP (thymic stromal lymphopoietin): IEP PMID:25889007
- AICDA (activation induced cytidine deaminase): IEP PMID:26219420

Identifier: DOID:9004092
Synonyms: cryoglobulinemia vasculitis
Parent terms: is a cryoglobulinemia; is a vasculitis
